# EFO-27

Organism: Homo sapiens
Source: Harmonizome dataset COSMIC Cell Line Gene CNV Profiles
Set type: cell line
Association: gene-cell line associations by copy number variation of gene across cell lines
Measurement: copy number variation by microarray

Human ovary adenocarcinoma cell line; established from the solid omental metastasis of a mucinous papillary adenocarcinoma of the ovary of a 36-year-old woman in 1979. (BRENDA Tissue and Enzyme Source Ontology, BTO_0002033)

Low copy number (3):
- CFHR3 (complement factor H related 3)
- CFHR1 (complement factor H related 1)
- ALG1L2 (ALG1 chitobiosyldiphosphodolichol beta-mannosyltransferase like 2)
